# Ectodermal dysplasia-natal teeth-skin abscesses-plantar hyperkeratosis-hearing impairment syndrome

Organism: Homo sapiens
Source: Orphanet rare diseases and associated genes

Associated genes (1):
- IRF6 (interferon regulatory factor 6): disease-causing germline mutation(s), PMID:39902929

Identifier: ORPHA:708014
Parent terms: is a Ectodermal dysplasia syndrome; is a Rare syndromic genetic deafness
